# negative regulation of cholesterol efflux

Organism: Bos taurus
Source: Gene Ontology annotations
Aspect: biological process
Evidence codes: IEA electronic annotation

Any process that decreases the frequency, rate or extent of cholesterol efflux. Cholesterol efflux is the directed movement of cholesterol, cholest-5-en-3-beta-ol, out of a cell or organelle.

Genes annotated directly (2):
- MAPK3 (mitogen-activated protein kinase 3): involved in, IEA
- SHH (sonic hedgehog signaling molecule): involved in, IEA

Identifier: GO:0090370
Parent terms: is a regulation of cholesterol efflux; is a negative regulation of cholesterol transport
Regulates: negatively regulates cholesterol efflux
